# glycogen storage disease VII

Organism: Saccharomyces cerevisiae S288C
Source: Alliance of Genome Resources disease annotations
Evidence codes: IEA electronic annotation

A glycogen storage disease that is characterized by exercise intolerance, muscle cramping, exertional myopathy, and compensated hemolysis and that has material basis in homozygous or compound heterozygous mutation in the PFKM gene, which encodes muscle phosphofructokinase, on chromosome 12q13.

Associated genes (2):
- PFK1 (6-phosphofructokinase subunit alpha): implicated via orthology, IEA based on PFKM (Hsa), Pfkm (Mmu)
- PFK2 (6-phosphofructokinase subunit beta): implicated via orthology, IEA based on PFKM (Hsa), Pfkm (Mmu)

Identifier: DOID:11721
Synonyms: glycogenosis 7; Glycogen storage disease 7; glycogen storage disease type VII; GSD7; GSD VII; muscle phosphofructokinase deficiencies
Parent terms: is a autosomal recessive disease; is a glycogen storage disease; is a muscular dystrophy
